medullary thyroid carcinoma
Homo sapiens, DISEASES (Jensen lab), knowledge channel; confidence from 1 to 5

A thyroid gland carcinoma that has material basis in parafollicular cells.

Identifier: DOID:3973
Synonyms: medullary carcinoma of the thyroid gland; medullary thyroid cancer (MTC); parafollicular cell carcinoma; thyroid gland medullary carcinoma; thyroid medullary cancer; thyroid medullary carcinoma
Parent terms: is a thyroid gland carcinoma; is a Medullary Carcinomas

Genes annotated directly: confidence 4, AmyCo (6):
CALCB, APOA4, CHGB, CALCA, APCS, APOE
